Gene set: RPL16B
Species: Saccharomyces cerevisiae
Database: YeastEnrichr library PPI Hubs BioGRID 2018
Set type: interaction partners of the named gene

Genes (65):
- RQC1 (Rqc1p)
- HCA4 (RNA-dependent ATPase HCA4)
- NAF1 (RNA-binding snoRNP assembly protein)
- SBP1 (Sbp1p)
- PWP2 (snoRNA-binding rRNA-processing protein PWP2)
- ARX1 (putative hydrolase)
- KAP95 (karyopherin beta)
- RPL35B (60S ribosomal protein uL29 RPL35B)
- SYC1 (cleavage polyadenylation factor subunit SYC1)
- TMA46 (translation machinery-associated protein TMA46)
- APL2 (Apl2p)
- TIF4631 (translation initiation factor eIF4G)
- RPL35A (60S ribosomal protein uL29 RPL35A)
- VAM6 (Vam6p)
- SLF1 (Slf1p)
- SNL1 (Snl1p)
- SCP160 (Scp160p)
- PUF2 (Puf2p)
- RPN11 (proteasome regulatory particle lid subunit RPN11)
- TOM1 (E3 ubiquitin-protein ligase TOM1)
- RKR1 (ubiquitin-protein ligase RKR1)
- RPF2 (rRNA-binding ribosome biosynthesis protein RPF2)
- SUP35 (translation termination factor GTPase eRF3)
- OTU1 (ubiquitin-specific protease OTU1)
- RPT5 (proteasome regulatory particle base subunit RPT5)
- SSA1 (Hsp70 family ATPase SSA1)
- VID30 (glucose-induced degradation complex subunit VID30)
- RPN10 (proteasome regulatory particle base subunit RPN10)
- DSN1 (MIND complex subunit DSN1)
- KGD1 (alpha-ketoglutarate dehydrogenase KGD1)
- LSM1 (Lsm1p)
- ECM29 (Ecm29p)
- RPS3 (40S ribosomal protein uS3 RPS3)
- PAT1 (deadenylation-dependent mRNA-decapping factor PAT1)
- SPB4 (ATP-dependent RNA helicase SPB4)
- NOP15 (rRNA-binding ribosome biosynthesis protein NOP15)
- CRM1 (exportin CRM1)
- RPB3 (DNA-directed RNA polymerase II core subunit RPB3)
- MRT4 (ribosome assembly factor MRT4)
- BRE5 (Bre5p)
- ORC1 (origin recognition complex subunit 1)
- UBC
- RDN37-1 (miscRNA)
- VID24 (glucose-induced degradation complex subunit VID24)
- RRP15 (rRNA-processing protein RRP15)
- TMA108 (Tma108p)
- RLP7 (Rlp7p)
- SRO9 (Sro9p)
- PUF3 (mRNA-binding protein PUF3)
- DHH1 (DExD/H-box ATP-dependent RNA helicase DHH1)
- TIF5 (translation initiation factor eIF5)
- CDC28 (cyclin-dependent serine/threonine-protein kinase CDC28)
- SAM50 (SAM complex subunit SAM50)
- RAI1 (decapping nuclease)
- BFR1 (Bfr1p)
- GIS2 (mRNA-binding translational activator GIS2)
- RPL16A (60S ribosomal protein uL13 RPL16A)
- HSP82 (Hsp90 family chaperone HSP82)
- SSB2 (Hsp70 family ATPase SSB2)
- PCF11 (Pcf11p)
- UBP3 (mRNA-binding ubiquitin-specific protease UBP3)
- SXM1 (Sxm1p)
- RPL2A (60S ribosomal protein uL2 RPL2A)
- FIN1 (Fin1p)
- RPN1 (proteasome regulatory particle base subunit RPN1)
